Compound: α5IA
Species: Homo sapiens
Database: DGIdb

Targets (4):
- GABRA1 (gamma-aminobutyric acid type A receptor subunit alpha1): modulator; GuideToPharmacology
- GABRA5 (gamma-aminobutyric acid type A receptor subunit alpha5): modulator; GuideToPharmacology
- GABRA2 (gamma-aminobutyric acid type A receptor subunit alpha2): modulator; GuideToPharmacology
- GABRA3 (gamma-aminobutyric acid type A receptor subunit alpha3): modulator; GuideToPharmacology
